Organism: Homo sapiens
Source: miEAA, NPInter precursor

microRNAs (1):
- hsa-mir-194-2

microRNA set: ZDHHC20
